positive regulation of activated T cell proliferation
Mus musculus, Gene Ontology annotations

Any process that activates or increases the rate or extent of activated T cell proliferation.

Identifier: GO:0042104
Synonyms: positive regulation of activated T lymphocyte proliferation; positive regulation of activated T-cell proliferation; positive regulation of activated T-lymphocyte proliferation; up regulation of activated T cell proliferation; up-regulation of activated T cell proliferation; upregulation of activated T cell proliferation
Parent terms: is a positive regulation of T cell proliferation; is a regulation of activated T cell proliferation
Regulates: positively regulates activated T cell proliferation
Aspect: biological process
Evidence codes: IBA biological aspect of ancestor; IDA direct assay; IEA electronic annotation; IGI genetic interaction; IMP mutant phenotype; ISO sequence orthology; ISS sequence or structural similarity; TAS traceable author statement

Genes annotated directly (23):
- Tnfsf4 (tumor necrosis factor (ligand) superfamily, member 4): involved in, ISO; IEA
- Stat5a (signal transducer and activator of transcription 5A): acts upstream of or within, IDA (positively regulates activated T cell proliferation) PMID:10072077; IGI with Stat5b (positively regulates activated T cell proliferation) PMID:10072077; IGI with Stat5b (positively regulates activated T cell proliferation) PMID:10485657 | involved in, IEA
- Gpam (glycerol-3-phosphate acyltransferase, mitochondrial): acts upstream of or within, IMP (positively regulates activated T cell proliferation) PMID:18971390
- Igfbp2 (insulin-like growth factor binding protein 2): involved in, ISS; IEA; ISO
- Igf2 (insulin-like growth factor 2): involved in, IBA; IEA; ISO
- Slamf1 (signaling lymphocytic activation molecule family member 1): involved in, IDA PMID:9126961
- Jak3 (Janus kinase 3): involved in, ISS; ISO
- Fadd (Fas associated via death domain): involved in, IMP PMID:21876153
- Il12b (interleukin 12b): involved in, ISS; IEA; ISO
- Tnfsf9 (tumor necrosis factor (ligand) superfamily, member 9): involved in, IBA; ISO; IEA
- Cd24a (CD24a antigen): involved in, ISS; IEA; ISO; ISS PMID:11272271
- Cd86 (CD86 antigen): involved in, ISO
- Ppp3ca (protein phosphatase 3, catalytic subunit, alpha isoform): involved in, IMP PMID:8627154
- Il12rb1 (interleukin 12 receptor, beta 1): involved in, ISO
- Il2 (interleukin 2): acts upstream of or within, IDA (positively regulates activated T cell proliferation) PMID:10485657; IMP (positively regulates activated T cell proliferation) PMID:1830926; IDA (positively regulates activated T cell proliferation) PMID:7584142; ISO
- Il2ra (interleukin 2 receptor, alpha chain): acts upstream of or within, IMP (positively regulates activated T cell proliferation) PMID:7584142 | involved in, IBA
- Rps3 (ribosomal protein S3): involved in, ISO
- Epo (erythropoietin): involved in, ISO; IEA
- Pycard (PYD and CARD domain containing): involved in, IMP PMID:21892172
- Icosl (icos ligand): involved in, TAS PMID:11429535; IEA
- Il4 (interleukin 4): acts upstream of or within, IDA (positively regulates activated T cell proliferation) PMID:10485657; IDA (positively regulates activated T cell proliferation) PMID:9841920
- Stat5b (signal transducer and activator of transcription 5B): acts upstream of or within, IGI with Stat5a (positively regulates activated T cell proliferation) PMID:10072077; IGI with Stat5a (positively regulates activated T cell proliferation) PMID:10485657; IMP (positively regulates activated T cell proliferation) PMID:9841920 | involved in, IEA
- Il18 (interleukin 18): involved in, IEA; ISO; ISS PMID:8766574

Genes annotated directly: involved in, IEA; ISO (4):
- Ager (advanced glycosylation end product-specific receptor)
- Hmgb1 (high mobility group box 1)
- Igf1 (insulin-like growth factor 1)
- Il23a (interleukin 23, alpha subunit p19)
